# Leukodystrophy, Metachromatic

Organism: Homo sapiens
Source: DisGeNET, all sources
Class: Disease or Syndrome

Score 0.3 or more (2):
ARSA, PSAP

Score 0.1 to 0.3 (1):
ARSB

Score below 0.1, mostly text-mined (24):
GLB1 SUMF1 ACTB ADA APOE COX8A DEFB4A ELK4 FUT1 GALC HOXB4 IDS LRP1 NPC1 PSMA7 PTPRH SLC6A3 SLC6A4 SMPD1 DEGS1 SCLT1 POTEF CD24 DEFB4B

UMLS: C0023522
